# TOPORS

Organism: Homo sapiens
Source: miEAA, miRTarBase mature

microRNAs (7):
hsa-miR-106b-5p, hsa-miR-17-5p, hsa-miR-20a-5p, hsa-miR-20b-5p, hsa-miR-21-5p, hsa-miR-519d-3p, hsa-miR-93-5p
